Organism: Macaca mulatta
Source: Gene Ontology annotations
Aspect: cellular component
Evidence codes: IEA electronic annotation

Genes annotated directly (2):
- RANBP2 (RAN binding protein 2): part of, IEA
- RANGAP1 (Ran GTPase activating protein 1): part of, IEA

Further genes annotated to more specific terms (6):
- NSMCE1 (NSE1 homolog, SMC5-SMC6 complex component)
- SMC5 (structural maintenance of chromosomes 5)
- NSMCE2
- SMC6 (structural maintenance of chromosomes 6)
- NSMCE4A (NSE4 homolog A, SMC5-SMC6 complex component)
- EID3 (EP300 interacting inhibitor of differentiation 3)

GO term: SUMO ligase complex
A protein ligase complex that enables protein sumoylation. Consists of a SUMO-protein transferase and other proteins that may confer substrate specificity of the complex.
Identifier: GO:0106068
Synonyms: SUMO transferase complex; SUMO-protein ligase complex; Sumoylation complex
Parent terms: is a transferase complex
Child terms with annotated genes: Smc5-Smc6 complex (6)
